# sequence-specific DNA binding (GO:0043565)

Organism: Caenorhabditis elegans
Source: WormEnrichr library GO Molecular Function GeneRIF Predicted zscore
Set type: genes predicted for the term from their co-expression with genes already linked to it

Genes (200):
F30H5.3 nhr-41 noah-1 Y64G10A.7 tmc-1 unc-68 F32B5.7 igcm-1 Y65B4BL.1 unc-43 cfi-1 bar-1 dpy-3 ptp-3 F43B10.1 daf-12 rei-2 ZC190.4 clc-8 spv-1 cdh-5 sup-37 W05F2.4 fdgt-1 lin-17
nlg-1 hum-6 ace-2 W06H8.6 cor-1 egl-15 jac-1 aex-3 Y73E7A.8 cdh-1 dre-1 asd-2 deb-1 pat-4 mlk-1 hlb-1 dyc-1 unc-52 cdh-9 syg-1 egl-30 pry-1 efn-2 unc-53 exc-5
jmjd-3.1 B0198.3 rrc-1 rga-5 unc-82 unc-36 bam-2 noah-2 sma-9 chtb-1 pes-4 pat-12 H11E01.3 F13D11.4 tub-2 apa-2 F54D1.6 unc-83 gpb-1 oac-46 eps-8 ajm-1 soc-3 eef-1A.2 mrp-1
T23F2.2 tag-278 lron-3 rpl-11.2 F13D2.1 apl-1 unc-112 pat-2 itx-1 attf-4 ptr-4 nhr-3 dnbp-1 F42C5.9 set-30 blmp-1 T14B1.1 unc-70 nep-2 zfh-2 hif-1 hum-4 acn-1 inx-1 C02B10.3
alg-1 mig-6 unc-44 kin-29 cyp-42A1 camt-1 egl-8 mca-2 hlh-30 pan-1 inx-5 vab-19 ptc-3 soc-2 C01B10.11 F10G8.8 zag-1 acy-3 ttx-1 tln-1 ncx-2 sorb-1 C14A4.12 ldb-1 tpa-1
maph-1.1 gfrl-1 gid-2 tmem-184 tax-6 R03H10.2 gldi-9 F23H12.5 ptp-1 K09F5.6 F11D5.1 wdr-62 let-805 tmem-24 rml-4 unc-49 dys-1 syg-2 tag-343 K09A9.6 inx-13 unc-9 egl-44 plc-1 sem-4
gei-1 T04B8.5 mxt-1 lev-10 atgp-1 frm-3 kin-20 C18D11.1 subs-4 unc-73 prmn-1 toe-4 zoo-1 dlk-1 hda-4 ltd-1 exc-7 lin-2 unc-51 frm-5.1 mboa-1 T21B6.3 plx-2 T13H5.1 unc-1
ifp-1 gly-6 tmc-2 fln-2 dep-1 uig-1 rig-3 scd-1 C34C12.6 eff-1 jph-1 tsp-14 T19C4.1 T28D6.4 slo-1 madd-2 C11E4.6 F14B8.5 ceh-18 kin-2 rhgf-1 clc-6 W03G11.4 egl-19 shn-1
